cellular bud neck septin collar
Aspergillus nidulans FGSC A4, Gene Ontology annotations

A tubular structure with flared ends, shaped like an hourglass and composed of highly ordered arrays of septin filaments, that forms at the bud neck of a dividing cell. In S. cerevisiae, this structure is located at the bud neck throughout most of the cell cycle and the septins are fixed within the structure, not exchanging with soluble septins. This septin structure acts as a scaffold for other proteins that function at the bud neck.

Identifier: GO:0032174
Parent terms: is a cellular bud neck septin structure; is a cleavage apparatus septin structure; is a septin collar
Aspect: cellular component
Evidence codes: IEA electronic annotation

Genes annotated directly (2):
- bimG: located in, IEA
- nap1 (histone chaperone NAP1): located in, IEA
